Cutaneous Plaque
Homo sapiens, Harmonizome dataset DisGeNET Gene-Phenotype Associations

Link: https://www.disgenet.org/browser/0/1/0/C0241148
Set type: phenotype
Association: gene-phenotype associations curated from genetic association studies
Measurement: genetic association by data aggregation from genome-wide association and other genetic association studies

Genes (19):
- CTLA4 (cytotoxic T-lymphocyte associated protein 4)
- ABCC6 (ATP binding cassette subfamily C member 6)
- HLA-DRB1 (major histocompatibility complex, class II, DR beta 1)
- KDSR (3-ketodihydrosphingosine reductase)
- KRT17 (keratin 17)
- LORICRIN (loricrin cornified envelope precursor protein)
- IL7 (interleukin 7)
- GLMN (glomulin)
- TNFRSF1B (TNF receptor superfamily member 1B)
- KRT16 (keratin 16)
- CIB1 (calcium and integrin binding 1)
- BTNL2 (butyrophilin like 2)
- KRT6B (keratin 6B)
- TMC8 (transmembrane channel like 8)
- TMC6 (transmembrane channel like 6)
- KRT6A (keratin 6A)
- TRPM4 (transient receptor potential cation channel subfamily M member 4)
- CD28 (CD28 molecule)
- KRT83 (keratin 83)
